Set: TG(18:3(6Z,9Z,12Z)/22:6(4Z,7Z,10Z,13Z,16Z,19Z)/20:5(5Z,8Z,11Z,14Z,17Z))
Species: Homo sapiens
Database: Harmonizome dataset HMDB Metabolites of Enzymes
Link: http://www.hmdb.ca/metabolites/HMDB53247
Set type: metabolite
Association: protein-metabolite associations by manual literature curation
Measurement: association by literature curation

Genes (34):
CPT1A, CD36, LIPE, LIPC, DGAT2, MTTP, SLC27A1, MGLL, PNLIP, MOGAT1, APOA4, PNPLA3, CPT1B, CETP, CPT2, PLB1, APOA1, LIPF, APOB, MOGAT2, CEL, PNPLA4, LIPG, APOE, LIPA,
PNLIPRP1, MOGAT3, DGAT1, LPL, PNLIPRP2, APOC3, CES1, P4HB, APOA5
